positive regulation of defense response
Macaca mulatta, Gene Ontology annotations

Any process that activates or increases the frequency, rate or extent of a defense response.

Identifier: GO:0031349
Synonyms: up regulation of defense response; up-regulation of defense response; upregulation of defense response
Parent terms: is a regulation of defense response; is a positive regulation of response to stimulus
Regulates: positively regulates defense response
Child terms with annotated genes: positive regulation of antimicrobial humoral response (5); positive regulation of innate immune response (249); positive regulation of inflammatory response (107); positive regulation of defense response to bacterium (9); positive regulation of xenophagy (4); positive regulation of behavioral fear response (3)
Aspect: biological process
Further genes annotated only to more specific terms: 345
Evidence codes: IEA electronic annotation

Genes annotated directly (2):
- NLRP10 (NLR family pyrin domain containing 10): involved in, IEA
- NXPE3 (neurexophilin and PC-esterase domain family member 3): involved in, IEA
